cfa-miR-8859b
Canis lupus familiaris, miRDB v6.0

Method: targets predicted by MirTarget, scored from 50 to 100; a score above 80 is most likely real

Transcript models since retired from RefSeq, score 80 or more (1):
XM_005625992
